thrb
Homo sapiens, Harmonizome dataset GeneRIF Biological Term Annotations

thyroid hormone receptor, beta. The protein encoded by this gene is a nuclear hormone receptor for triiodothyronine. It is one of the several receptors for thyroid hormone, and has been shown to mediate the biological activities of thyroid hormone. Knockout studies in mice suggest that the different receptors, while having certain extent of redundancy, may mediate different functions of thyroid hormone. Mutations in this gene are known to be a cause of generalized thyroid hormone resistance (GTHR), a syndrome characterized by goiter and high levels of circulating thyroid hormone (T3-T4), with normal or slightly elevated thyroid stimulating hormone (TSH). Several alternatively spliced transcript variants encoding the same protein have been observed for this gene. [provided by RefSeq, Jul 2008] (NCBI Entrez Gene Database, 7068)

Set type: biological term
Association: gene-biological term associations from literature-supported statements describing functions of genes
Measurement: association by literature curation

Genes (6):
THRB, MIR221, MIR181A1, NCOA2, THRA, MIR21
